# hsa-miR-1207-5p

Organism: Homo sapiens
Source: Harmonizome dataset TargetScan Predicted Nonconserved microRNA Targets
Set type: microRNA
Association: target gene-microRNA associations predicted using nonconserved miRNA seed sequences
Measurement: association by computational motif search

Genes (906):
MYLK4 TP53 ZNF285 SLC25A1 UBA6 KRTAP4-5 POGK TCAF2 PIRT NKD1 SLC2A6 CDK5R1 NLE1 DPH2 HAAO SMYD5 C11orf68 TMA7 HS3ST2 TPTE2 SELENOH FLI1 POLE SYTL5 CABLES1
DDX3X HOXD13 ATP4B CHRNA6 TMEM177 OBSL1 PPTC7 FUNDC2 C1RL TAF12 NIT1 CHRM1 GLRX ITGB3 LTV1 PEF1 STOML2 MYO10 MRPL28 WNT6 RAC2 C3orf18 GNA14 ZNF544 CCL22
JCHAIN HPS1 TRUB2 LINC02872 TPTE MSX1 CCDC33 AMIGO1 GTPBP2 SF3A1 GLYATL1 MON2 BEGAIN ISCA2 ACAA2 PNLIPRP3 MPP3 SLC22A11 FAH CAPN7 HSPB6 CD151 PGPEP1 SPR MPP2
RIMBP3 CHAD CRISPLD2 DNMT3A CASP10 PRKCSH SLC22A12 STK25 PGAM4 ZNF385C POLR1G BCDIN3D KLF6 ABHD4 SLC25A14 VAPB ERV3-1 ZP4 LSR PIN1 PATE1 NPY4R DUXA GUCA2A S100A7A
LMNTD1 COA4 WASF2 ADAM12 WDR91 NES DEF8 CHRNB1 GIT2 SDC3 SNU13 KCTD15 GPC1 RIBC1 BCAN RPL23A PLOD3 CHRNB2 YPEL4 CDC42EP1 TERF1 SCNN1B PRR34 CENPO SERPING1
PTK7 B3GALT6 RIMBP3B DSG3 ERAP1 PGM5 RIMBP3C SPATA20 ITGB5 PMVK PGAM1 GPX5 USP4 TRIM45 GAPDH CCDC116 PAK1 CRLF1 SNTA1 CXCR5 RPS6KA2 TMEM74B IFIT3 GFUS HCN3
SHB STAT6 ARHGDIB WNK4 CLEC2A CLASP1 PGAM5 PAPPA2 MLST8 ATXN7L1 HYAL2 RTN4RL1 ADA2 BMP8B SIRPB1 RNH1 MRGPRX3 TWF2 EDDM3A ATF6 SPATA33 ZNF470 LAT2 SMOC1 SIX5
SYCE2 ARHGEF10 HRH3 TOR2A ARHGEF40 PADI1 ASH2L MARCHF10 CLMB DENND2D KIF13B FLRT1 CREG2 C2 FOXC1 FOXM1 JAKMIP3 WDR7 SAMD7 COG4 SLC9A5 LRRN2 MRGPRF ABL2 PIM1
INSM1 COL6A2 CDC42BPA SLC35A2 CLTCL1 ZC3HC1 SPRY3 SLC22A8 IGBP1 AP5M1 CDCA8 FOXP3 SIRPG XKR8 PGLYRP4 TPST1 NPAS2 SIGIRR PLA2G4F DPM2 SFMBT2 KDF1 BRPF3 CD7 KRI1
CEMIP TIFAB WFS1 PRG3 MROH6 SFRP5 PROK2 NAT9 OPRM1 LAMC3 FOSB IRGQ MON1B PNPLA5 DHRS7B FUT7 F2RL3 RHOJ AKR1E2 CPEB1 MYOM3 RARA SGK2 RARG RAB37
ZFC3H1 MYEF2 SYNDIG1L TOMM40 ADAMTS16 GPANK1 GOLGB1 POM121L12 KCNS1 CAP1 CRAT CCDC170 GLT1D1 CAPN10 TBX2 FAM50A DHODH G3BP2 FUOM GRM4 TNK2 CEP41 GPR78 SLC39A1 PPP1R9A
NRXN2 LY9 REEP6 PGAP3 UNC13D NMUR1 SLC25A44 TMEM198 SLC25A34 KATNAL1 SLC38A7 CORO2B SPIB NFAM1 EFNA4 TCTA RPTN FXYD5 ADAMTS14 RUSF1 PPP2R2C TP53INP2 DOK3 ARHGEF28 GRIP1
NECAP1 DNAJC3 PTPN18 AKAP5 MEDAG CXCL12 MAGT1 AMOTL2 TPGS1 PLA2G6 SYT7 EEF1D LRRC20 TTYH1 C1QB C21orf58 NUDCD3 AAR2 ASAP3 BICRA POLR2E CGNL1 FAM120B MAG AZIN2
PSTPIP1 ADORA1 GPX6 NALF2 APOA4 DTX4 CCDC12 TSPEAR CACNB3 TUBA3E SDC1 TSPAN5 CMTR1 RXRA PAPOLG GPN2 TPPP3 FGFR1 MIDN PTGES2 LYNX1 DRC4 PLAC4 IL31RA DMBX1
NIPA2 ZNF197 ARRDC1-AS1 GNAT1 CLDN4 FLT1 SSNA1 RBBP5 HGFAC MAPK3 CARMIL3 MICALL1 ZNF473 HMG20A CCL18 CDH1 CYP2W1 ARL11 IPO9 CSRP1 CDIN1 INF2 PDGFRB LAPTM5 PLEKHG2
CHURC1 NFATC4 APLF TLCD3B MRTFA TNS2 CBX5 PSMC2 HMGCL ARFGAP3 DDTL CHRNA2 TEDC1 FASN ADGRG3 GPSM1 INPP5K PRPF31 PNMT TTLL4 JADE2 KCNQ1 TKFC OPA3 KCNQ4
DLL4 NACC1 SMO TNFRSF11A PPFIA4 TRIM46 KRT74 GRIN2A ARSK TUBA3D F7 ZNF268 C16orf90 FARP2 AASDHPPT PMPCB CASKIN2 DNAL4 ALS2CL VNN1 FAN1 CDC42BPB TNFSF14 PRKAR1B CLSTN1
ISM2 PLEKHO2 TADA2B NHLRC4 FAM178B CHRD DIPK2B PEAK3 ZFP28 PCBP3 RAB43 RAI1 NOL12 GPIHBP1 PPP2R2A CYB5D1 MAFA CALHM4 PSORS1C1 SLC35E2B C8G PLXNB3 PLCH2 MYEOV PXN
TBX10 LMTK1 SP7 ASB6 MUC5B SGIP1 SIRT6 AP1B1 MLLT6 KCNG4 LINC02909 GOLGA6L1 PDIA4 DHCR24 PYCR2 ATP9B CARMIL1 TUBB4A SYNGR3 RPUSD1 PTGES DEDD TP73 APOBEC3D STK40
SASH3 COXFA4L2 GGCX CIITA KDM6B ARRDC4 B4GALNT2 SLC6A12 CACFD1 ARHGEF26 CFAP57 RBFA GOLGA6L6 NTSR1 LSS CST9 EIF4EBP1 RFLNA IFFO2 TMEM169 DMWD SLC35E4 CDPF1 RNF122 PHF2
SLC38A3 ODF4 CCP110 UGT3A1 TIMM13 TTC5 ECE1 ACBD5 CDK18 ATOH8 DOC2A NBPF3 LRTM2 LRRC14 RRP7A ZNF664-RFLNA METTL27 LMOD1 EXTL2 USF2 NUP98 TRABD GPR52 CD86 CFAP44
KDM4B TOMM6 SCGB3A2 SYNJ2BP-COX16 KLHL26 KLHL25 TMEM105 SMAD7 FAM3A MBOAT7 RAB40C PLEKHF1 PDLIM2 ITPKB TMEM150A DARS1 PNMA8A TRIM21 NDOR1 PEDS1 TPBGL TMEM147 HDAC5 SLC22A14 ZNF576
RGS9BP NFS1 CBX2 XYLT2 C1orf116 ITGA4 CX3CL1 MNT MRPS23 RANBP1 SLC6A9 NAP1L4 MTOR SLC25A22 SCRIB GOSR2 ILRUN DEAF1 NEBL MAP2K5 KCNE1 ADD2 FRYL CLEC16A COX16
PRSS22 DNAJA3 MYPN DAXX LNPEP KRT75 TMEM217 B3GNT6 BIRC3 COL26A1 C9orf163 NAV1 HTRA3 CAMK2A TRIAP1 CACTIN NPHS2 MC2R ANKRD45 SEPTIN14 DCAF4 C8orf33 KIAA1328 DHX37 CHPF
FECH CRBN GFRA1 JUND FAM120C PIP5K1A HMG20B MALT1 KRT15 TMEM163 SNRPB TRIM44 ZNF346 KIAA0513 ZNF3 IGF1R FBXL18 MAP2K6 RIPK2 ACP3 MCTP2 MPV17 RSKR DHRS4L1 CHRNB4
BARHL2 NTRK3 RABGAP1 CKAP2 ARSA PROM2 RTL8B ARFRP1 VPS11 TRAPPC1 IGF2BP1 GEMIN5 ZNF292 RTL6 TNPO2 GREM2 ZNF493 BCL7B DAB2 DHRS4 ALKBH5 LSM14B AARD OSBPL9 ELOVL1
C22orf23 EPHA10 LRP4 NONO TMEM92 GABRA3 LGALS9 GFOD1 RASSF6 CDADC1 TPM1 PRAG1 VASN FOLR1 ZBTB46 DHRS4L2 NBPF11 CLK2 PFDN1 CES2 RBP1 VSIG4 NBPF15 NRG4 ZNF471
POLR3GL OTULIN CLIC5 ZFP36 DEPDC5 OS9 TIMP2 MAPK8IP1 CASP9 PAQR4 TMEM120B SLC30A7 PDLIM1 KCNK3 DDAH1 FOXL1 RHBDF2 RAPSN KXD1 THAP8 CDK5R2 TSTD2 HES7 KRTAP5-9 MOB3A
RPH3A COG5 GUCD1 RAP1GAP2 ULK3 CABLES2 MUC15 SLC6A8 DNAJC18 KMT2D WNT7B FBXW2 AP1S1 DTL PHKA1 LINGO4 WNT16 AKR1D1 GBP6 CDR2L CHCHD6 SLC13A5 SEMA3G LZTS1 C20orf203
MCAM HOGA1 STARD3 GCOM1 TLR6 SLC45A4 TVP23A UBE2E1 RNF187 SUPT4H1 DKKL1 ACOT11 STMN2 VPS9D1 PLEKHB1 SEPTIN9 TMEM81 CTRB2 TRIM73 EXOC3 COTL1 ABCC8 PSMC3 SSH2 GPBAR1
SIGLEC8 COL8A2 CCN5 FSTL3 CASC3 CACNG7 INCENP NAGS MDN1 ADAMTS9 TMEM184B GSTM1 ZKSCAN1 ZSWIM3 ZDHHC12 MTCL2 CAVIN2 PPP1R1A SLC7A8 PLXNA3 GSTM2 GRK3 ZNF362 FBXW7 FAM131B
CLSTN2 TRIM74 TGFBR1 KCNH1 EPOP PNPLA2 C21orf91 SH2D5 KLK3 LYVE1 EMILIN3 CTXN1 TREML4 GALNS TRPM6 SH3GLB2 RNASEH2C ACER2 BET1L TSPAN11 GPR146 BCL9 EFS C10orf88 ATG16L1
FBXL14 PTCD3 ATAD3C NPTXR ADAMTSL4 CEP152 MICA CD3E POLR1A DNPH1 SLC23A1 SUGP2 BCL2L12 LFNG ZNF223 ISY1-RAB43 EGFLAM ZFYVE9 GPR161 FAM170B VTCN1 LENG8 C1orf115 CAPN15 GAN
APC FUS SLC24A2 HHLA2 ABT1 ZBED4 ENAM FER1L6 ANKLE1 DNAJC8 PTGDS MMGT1 PPM1B RBM42 RBM4B PRAP1 TLE2 OR2H2 ZBTB42 EVC POLR2J2 HES5 RPAP1 SOWAHC MLC1
UBL3 PLEKHG6 PIP5K1C FZR1 PIANP GCKR QSOX1 PRELP MKI67 MYL9 SERPINF2 TMC8 PPP1R13L POLDIP2 PI4KB CLDN19 TRANK1 COL6A3 DLGAP3 TMUB2 GNG4 KIF21B MMS22L CABP4 KSR1
TYRP1 VWA3A KLHL21 C19orf25 RNF41 LANCL1 PPHLN1 SETD1B VPS37D PNMA3 DUSP13B MSL3 AGPAT1 ALDH5A1 AGAP3 STK17A GRHL2 GIPR ARID3B MICB CARD10 PRH2 ZNF22 SIRT5 IQSEC2
NXN NAB2 SNX15 NDE1 TROAP APLN

Link: http://www.targetscan.org/cgi-bin/targetscan/vert_70/targetscan.cgi?mirg=hsa-miR-1207-5p
